# rough endoplasmic reticulum membrane

Organism: Dictyostelium discoideum
Source: Gene Ontology annotations
Aspect: cellular component
Evidence codes: IDA direct assay

The lipid bilayer surrounding the rough endoplasmic reticulum.

Genes annotated directly (1):
- comA (actin binding protein): located in, IDA PMID:8408201

Further genes annotated to more specific terms (6):
sec61g, sec61b, DDB_G0286131, srpR, sec61a, srpRB

Identifier: GO:0030867
Synonyms: RER membrane; rough ER membrane
Parent terms: is a endoplasmic reticulum membrane; is a bounding membrane of organelle; part of rough endoplasmic reticulum
Child terms with annotated genes: signal recognition particle receptor complex (2); endoplasmic reticulum Sec complex (1); translocon complex (3)
